Organism: Schizosaccharomyces pombe
Source: Gene Ontology annotations
Aspect: molecular function
Evidence codes: EXP inferred from experiment; IBA biological aspect of ancestor; IC inferred by curator; IDA direct assay; IEA electronic annotation; IGI genetic interaction; IMP mutant phenotype; IPI physical interaction; ISO sequence orthology; ISS sequence or structural similarity; NAS non-traceable author statement; TAS traceable author statement

Genes annotated directly (33):
- arz1 (armadillo repeat-containing zfs1 target protein 1): enables, IEA; ISO; ISS
- bet5 (TRAPP complex subunit Bet5): contributes to, ISO; IBA
- cdc3 (profilin): enables, IDA PMID:11294914
- efc25: enables, IMP (has input ras1; part of establishment or maintenance of cell polarity regulating cell shape) PMID:12052869; IEA; IBA
- gcn3 (translation initiation factor eIF2B alpha subunit Gcn3): contributes to, EXP (has input tif211; part of cytoplasmic translational initiation) PMID:27627185; IBA | enables, IDA PMID:26901872
- gef1 (RhoGEF for Cdc42 (Gef1)): enables, IDA (has input cdc42) PMID:12972551; EXP (has input cdc42; part of positive regulation of establishment of cell polarity regulating cell shape) PMID:24554432; EXP (happens during mitotic M phase; has input cdc42; part of regulation of mitotic division septum assembly) PMID:31719163; IEA; 1 more
- gef2 (RhoGEF Gef2): enables, EXP (has input rho4) PMID:23966468; IEA; IBA
- gef3 (RhoGEF for Cdc42/Rho3/Rho4 (Gef3)): enables, IGI with cdc42 (has input cdc42) PMID:24947517; IGI with rho3 (has input rho3) PMID:24947517; IDA (has input rho4) PMID:25411334; IEA
- git3 (G-protein-coupled receptor Git3): enables, IGI with gpa2 (has input gpa2; part of adenylate cyclase-activating glucose-activated G protein-coupled receptor signaling pathway) PMID:11014802
- lam2: enables, IEA
- mam2 (pheromone p-factor receptor Mam2): enables, IC
- mug10: enables, IEA
- pim1 (RCC1 family Ran GEF): enables, IGI with spi1 (has input spi1) PMID:8887664; IBA
- rgf1: enables, IGI with rho1 (has input rho1) PMID:16324155; EXP (has input rho1; part of regulation of cell wall (1->3)-beta-D-glucan biosynthetic process) PMID:16421249; EXP (happens during mitotic interphase; has input rho1; part of regulation of cell wall (1->3)-beta-D-glucan biosynthetic process) PMID:19189958; IEA; 1 more
- rgf2 (RhoGEF for Rho1 Rgf2): enables, IGI with rho1 (has input rho1) PMID:16324155; EXP (has input rho1; occurs in inner layer of spore wall; part of regulation of ascospore wall (1->3)-beta-D-glucan biosynthetic process) PMID:19189958; EXP (happens during mitotic interphase; has input rho1; part of regulation of cell wall (1->3)-beta-D-glucan biosynthetic process) PMID:19189958; IEA; 1 more
- rgf3 (RhoGEF for Rho1, Rgf3): enables, IGI with rho1 (has input rho1; occurs in cell division site) PMID:15546915; EXP (has input rho1; occurs in cell division site) PMID:25473118; IEA; IBA
- rgp1 (protein sat1): contributes to, EXP (has input ryh1; part of positive regulation of TORC2 signaling) PMID:21035342; IBA
- ric1: contributes to, EXP (has input ryh1; part of positive regulation of TORC2 signaling) PMID:21035342; IBA
- scd1 (RhoGEF Scd1): enables, EXP (has input cdc42; part of establishment of cell polarity) PMID:7923372; IEA
- sdo1 (SBDS family ribosome maturation protein Sdo1): enables, ISO
- sec2: enables, IPI with ypt3 PMID:27630265; IEA; IBA
- spo13 (protein Spo13): enables, IDA (has input ypt2) PMID:20130084; IGI with SGD:S000005216 PMID:20130084; IEA
- spo14: enables, TAS (has input sar1) PMID:16272747; IEA
- spo7 (ArfGEF Spo7): enables, IEA
- SPOM_SPAC1805.10 (uncharacterized protein): contributes to, ISO (has input ypt7)
- ste6 (RasGEF Ste6): enables, EXP (has input ras1; part of positive regulation of pheromone response MAPK cascade) PMID:12052869; IEA; IBA
- syt22: enables, IMP (has input arf6; part of positive regulation of G2/M transition of mitotic cell cycle) PMID:34958661; IEA; IBA
- tif222 (translation initiation factor eIF2B beta subunit): enables, IDA PMID:26901872
- tif223 (translation initiation factor eIF2B gamma subunit tif223): enables, IDA PMID:26901872; IBA
- tif224 (translation initiation factor eIF2B delta subunit tif224): enables, IDA PMID:26901872
- tif225 (translation initiation factor eIF2B epsilon subunit tif225): contributes to, EXP (has input tif211; part of positive regulation of cytoplasmic translational initiation) PMID:27627185 | enables, IDA PMID:26901872; IEA; IBA
- tsf1 (translation elongation factor EF-Ts Tsf1): enables, ISO
- vam6: enables, IGI with gtr1 (has input gtr1; part of positive regulation of TORC1 signaling) PMID:22344254

Genes annotated directly: enables, IEA; IBA (8):
dss4, gea1, sec71, sec74, sec73, sec72, vps901, muk1

Genes annotated directly: contributes to, IBA (6):
aut12, bet3, trs120, trs130, trs23, trs65

Genes annotated directly: enables, IBA (6):
- ric8 (synembryn ric8-like protein)
- SPOM_SPAC23D3.13C
- mog1 (Ran GTPase-binding protein Mog1)
- tef5 (translation elongation factor 1 subunit beta)
- sbh1 (translocon beta subunit Sbh1)
- SPOM_SPCC297.05 (diacylglycerol-binding protein)

Complexes and other annotated entities (2):
- Ragulator complex: enables, NAS PMID:29199950
- Eukaryotic translation initiation factor 2B complex: enables, IDA PMID:26901872

GO term: guanyl-nucleotide exchange factor activity
Stimulates the exchange of GDP to GTP on a signaling GTPase, changing its conformation to its active form. Guanine nucleotide exchange factors (GEFs) act by stimulating the release of guanosine diphosphate (GDP) to allow binding of guanosine triphosphate (GTP), which is more abundant in the cell under normal cellular physiological conditions.
Identifier: GO:0005085
Synonyms: GDP-dissociation stimulator activity; GDS; GEF; guanyl-nucleotide release factor activity; guanyl-nucleotide releasing factor; Rho guanine nucleotide exchange factor
Parent terms: is a GTPase regulator activity
